Set: abnormal metacarpal bone morphology
Species: Mus musculus (genes given as human orthologs)
Database: Harmonizome dataset MPO Gene-Phenotype Associations
Description: any structural anomaly in the five bones of the forepaws/hands that articulate proximally with the carpal bones and distally with the phalanges (Mammalian Phenotype Ontology, MP_0003073)
Link: http://www.informatics.jax.org/searches/Phat.cgi?id=MP:0003073
Set type: phenotype
Association: gene-phenotype associations from phenotyping studies of knockout mice
Measurement: association by various assays depending on phenotype

Genes (33):
FMN1, FBN1, ZIC2, RPL38, HOXD11, SP3, SHH, HOXA13, ROR2, PTH, LNPK, GLI3, SALL4, NPR3, GAS1, SFRP2, TBX3, LIFR, HOXD12, PRRX1, TBX15, SALL1, BMPR1B, LRP4, HOXD13,
FOXC1, CHSY1, EVX2, FSTL1, GDF5, GREM1, CBFB, INPP5E
